Organism: Canis lupus familiaris
Source: Gene Ontology annotations
Aspect: biological process
Evidence codes: IEA electronic annotation

Genes annotated directly: involved in, IEA (4):
RNF135, PHB1, OAS3, CLPB

GO term: RIG-I signaling pathway
The series of molecular signals initiated by the binding ssRNA or dsRNA from another organism to the cytoplasmic pattern recognition receptor (PRR) RIG-1 (also known as DDX58). RIG-I detects RNA synthesized during viral replication or shed by non-viral pathogens, and triggers a signaling pathway to protect the host against infection, for example by inducing the expression of cytokines.
Identifier: GO:0039529
Synonyms: DDX58 signaling pathway; retinoic acid inducible gene I signaling pathway; RIG-I signalling pathway; RIG-I-like receptor (RLR) signaling pathway; RIG-like helicase signaling pathway; RIG-like receptor signaling pathway
Parent terms: is a cytoplasmic pattern recognition receptor signaling pathway
